Organism: Rattus norvegicus
Source: miEAA, GO Annotations indirect mature

microRNAs (1):
rno-miR-26a-5p

microRNA set: dystroglycan binding (GO:0002162)
